Organism: Danio rerio
Source: Alliance of Genome Resources curated wild-type expression
Aspect: zebrafish anatomy

Genes expressed here (1):
- comp (cartilage oligomeric matrix protein): (Adult, immunohistochemistry) PMID:36452329

Structure: rib
Endochondral bone that is intersegmental and rod-shaped, forming in the peritoneal membrane and attached to the vertebral parapophyses. Ribs protect and support internal organs.
Identifier: ZFA:0000538
Synonyms: dorsal rib; pleural rib
Parent terms: is a endochondral bone; part of non-Weberian precaudal vertebra
